Parsonage Turner syndrome
Homo sapiens, Enrichr library Rare Diseases AutoRIF Gene Lists

Set type: genes associated with a disease
Resource: https://amp.pharm.mssm.edu/geneshot/

Genes (76):
- RTKN (rhotekin)
- MPZ (myelin protein zero)
- PRKN (parkin RBR E3 ubiquitin protein ligase)
- C5 (complement C5)
- SEC14L1 (SEC14 like lipid binding 1)
- INA (internexin neuronal intermediate filament protein alpha)
- GARS1 (glycyl-tRNA synthetase 1)
- ITCH (itchy E3 ubiquitin protein ligase)
- MAL (mal, T cell differentiation protein (MAL blood group))
- CAST (calpastatin)
- COIL (coilin)
- NAPB (NSF attachment protein beta)
- CBS (cystathionine beta-synthase)
- ERBB2 (erb-b2 receptor tyrosine kinase 2)
- POLE (DNA polymerase epsilon, catalytic subunit)
- NMU (neuromedin U)
- BAD (BCL2 associated agonist of cell death)
- CPTP (ceramide-1-phosphate transfer protein)
- LSS (lanosterol synthase)
- STH (saitohin)
- MYB (MYB proto-oncogene, transcription factor)
- STS (steroid sulfatase)
- SEPTIN11 (septin 11)
- MTM1 (myotubularin 1)
- FOXL2 (forkhead box L2)
- C7 (complement C7)
- ACR (acrosin)
- MTOR (mechanistic target of rapamycin kinase)
- CD7 (CD7 molecule)
- SEPTIN9 (septin 9)
- SEPTIN4 (septin 4)
- POMC (proopiomelanocortin)
- CRP (C-reactive protein)
- LARS1 (leucyl-tRNA synthetase 1)
- MSN (moesin)
- BCR (BCR activator of RhoGEF and GTPase)
- PMP22 (peripheral myelin protein 22)
- SOD1 (superoxide dismutase 1)
- DPT (dermatopontin)
- RHO (rhodopsin)
- NES (nestin)
- PIP (prolactin induced protein)
- C2 (complement C2)
- CTSC (cathepsin C)
- LIPE (lipase E, hormone sensitive type)
- GAL (galanin and GMAP prepropeptide)
- TIMP2 (TIMP metallopeptidase inhibitor 2)
- C6 (complement C6)
- ATP7A (ATPase copper transporting alpha)
- SLA (Src like adaptor)
- CYGB (cytoglobin)
- SCT (secretin)
- SLC12A6 (solute carrier family 12 member 6)
- NODAL (nodal growth differentiation factor)
- CHIA (chitinase acidic)
- CD4 (CD4 molecule)
- AFP (alpha fetoprotein)
- MARS1 (methionyl-tRNA synthetase 1)
- TNF (tumor necrosis factor)
- PTS (6-pyruvoyltetrahydropterin synthase)
- SPHK1 (sphingosine kinase 1)
- ADM (adrenomedullin)
- SRSF2 (serine and arginine rich splicing factor 2)
- ARC (activity regulated cytoskeleton associated protein)
- DNM2 (dynamin 2)
- KY (kyphoscoliosis peptidase)
- OAT (ornithine aminotransferase)
- APOA1 (apolipoprotein A1)
- C3 (complement C3)
- MPI (mannose phosphate isomerase)
- MSC (musculin)
- MARCO (macrophage receptor with collagenous structure)
- CTRL (chymotrypsin like)
- AGA (aspartylglucosaminidase)
- IL10 (interleukin 10)
- BPI (bactericidal permeability increasing protein)
